Organism: Macaca mulatta
Source: Gene Ontology annotations
Aspect: cellular component
Evidence codes: IEA electronic annotation

Genes annotated directly (1):
- CRAMP1 (cramped chromatin regulator homolog 1): is active in, IEA

Genes annotated directly: located in, IEA (4):
- ZC3H8 (zinc finger CCCH-type containing 8)
- ELL (elongation factor for RNA polymerase II)
- ICE2 (interactor of little elongation complex ELL subunit 2)
- ICE1 (interactor of little elongation complex ELL subunit 1)

GO term: histone locus body
A nuclear body associated with the histone gene locus that is thought to contain all of the factors necessary for histone mRNA transcription and pre-mRNA processing. In Drosophila, U7 snRNP is located in the histone locus body rather than the distinct Cajal body.
Identifier: GO:0035363
Synonyms: HLB
Parent terms: is a nuclear ribonucleoprotein granule
